Organism: Homo sapiens
Source: Probes & Drugs

Targets (5):
- ALDH1A1 (aldehyde dehydrogenase 1 family member A1): biochemical pActivity 4.85
- CYP1A2 (cytochrome P450 family 1 subfamily A member 2): biochemical pActivity 5.5
- CYP2C19 (cytochrome P450 family 2 subfamily C member 19): biochemical pActivity 4.8
- CYP3A4 (cytochrome P450 family 3 subfamily A member 4): biochemical pActivity 4.8
- HPGD (15-hydroxyprostaglandin dehydrogenase): biochemical pActivity 4.55

Compound: WAY-632074
